microRNA set: FCER1G
Species: Homo sapiens
Database: miEAA, miRTarBase mature

microRNAs (1):
hsa-miR-1225-3p
